Organism: Mus musculus
Source: miEAA, miRWalk GO mature

microRNAs (48):
- mmu-let-7b-5p
- mmu-miR-106b-5p
- mmu-miR-10a-5p
- mmu-miR-122-5p
- mmu-miR-124-3p
- mmu-miR-149-5p
- mmu-miR-150-5p
- mmu-miR-15a-5p
- mmu-miR-16-5p
- mmu-miR-17-5p
- mmu-miR-181a-1-3p
- mmu-miR-181a-5p
- mmu-miR-18a-5p
- mmu-miR-195a-5p
- mmu-miR-19b-3p
- mmu-miR-200a-3p
- mmu-miR-20a-5p
- mmu-miR-20b-5p
- mmu-miR-210-3p
- mmu-miR-21a-5p
- mmu-miR-221-3p
- mmu-miR-23b-3p
- mmu-miR-24-3p
- mmu-miR-26a-5p
- mmu-miR-27a-3p
- mmu-miR-27b-3p
- mmu-miR-297a-5p
- mmu-miR-29a-3p
- mmu-miR-29b-3p
- mmu-miR-301b-3p
- mmu-miR-30e-5p
- mmu-miR-324-3p
- mmu-miR-340-5p
- mmu-miR-34a-5p
- mmu-miR-34c-5p
- mmu-miR-362-5p
- mmu-miR-378a-3p
- mmu-miR-425-5p
- mmu-miR-449a-5p
- mmu-miR-455-3p
- mmu-miR-471-5p
- mmu-miR-497a-5p
- mmu-miR-503-5p
- mmu-miR-541-5p
- mmu-miR-758-3p
- mmu-miR-7b-5p
- mmu-miR-9-5p
- mmu-miR-93-5p

microRNA set: GO0001822 kidney development
